Organism: Rattus norvegicus
Source: Alliance of Genome Resources disease annotations
Evidence codes: IEA electronic annotation

Associated genes (1):
- Col1a2 (collagen type I alpha 2 chain): implicated via orthology, IEA based on COL1A2 (Hsa)

Disease: Ehlers-Danlos syndrome arthrochalasia type 2
An Ehlers-Danlos syndrome that has material basis in heterozygous mutation in the COL1A2 gene on chromosome 7q21.
Identifier: DOID:0080728
Synonyms: EDS7B; EDSARTH2; EDS VIIB; Ehlers-Danlos syndrome type VIIB, autosomal dominant
Parent terms: is a autosomal dominant disease; is a Ehlers-Danlos Syndrome Type 7
